Organism: Drosophila melanogaster
Source: Alliance of Genome Resources disease annotations
Evidence codes: IEA electronic annotation

Associated genes (1):
- Lrp4 (LDL receptor related protein 4): implicated via orthology, IEA based on LRP4 (Hsa)

Disease: congenital myasthenic syndrome 17
A congenital myasthenic syndrome that has material basis in compound heterozygous mutation in the LRP4 gene on chromosome 11p11.
Identifier: DOID:0110674
Synonyms: CMS17
Parent terms: is a autosomal recessive disease; is a congenital myasthenic syndrome
